Gene list: cytoskeletal adaptor activity
Species: Homo sapiens
Database: Harmonizome dataset GO Molecular Function Annotations 2015
Description: The binding activity of a molecule that brings together a cytoskeletal protein and one or more other molecules, permitting them to function in a coordinated way. (Gene Ontology, GO_0008093)
Link: http://amigo.geneontology.org/amigo/term/GO:0008093
Set type: molecular function

Genes (11):
ABI2, ANK1, BAIAP2, BICD1, BIN3, GAS2L1, NCK1, NCK2, OBSL1, SDCBP, SORBS2
